MYO1E
Homo sapiens, miEAA, miRTarBase mature

microRNAs (4):
hsa-miR-155-5p, hsa-miR-30b-5p, hsa-miR-93-5p, hsa-let-7b-5p
